CSNK2B
Homo sapiens, Harmonizome dataset NURSA Protein-Protein Interactions

casein kinase 2, beta polypeptide. This gene encodes the beta subunit of casein kinase II, a ubiquitous protein kinase which regulates metabolic pathways, signal transduction, transcription, translation, and replication. The enzyme is composed of three subunits, alpha, alpha prime and beta, which form a tetrameric holoenzyme. The alpha and alpha prime subunits are catalytic, while the beta subunit serves regulatory functions. The enzyme localizes to the endoplasmic reticulum and the Golgi apparatus. Two transcript variants encoding different isoforms have been found for this gene. [provided by RefSeq, Sep 2013] (NCBI Entrez Gene Database, 1460)

Link: http://www.ncbi.nlm.nih.gov/gene/1460
Set type: interacting protein
Association: protein-protein associations by co-occurrence of proteins in complexes recovered using IP-MS
Measurement: protein complex by immuno-precipitation followed by mass spectrometry

Genes (2):
- CSNK2A1 (casein kinase 2 alpha 1)
- CSNK2A2 (casein kinase 2 alpha 2)
